Organism: Homo sapiens
Source: miEAA, NPInter mature

microRNAs (8):
hsa-miR-101-3p, hsa-miR-1257, hsa-miR-1305, hsa-miR-3163, hsa-miR-3164, hsa-miR-4325, hsa-miR-515-3p, hsa-miR-765

microRNA set: KCNA1
